Gene list: MP:0000745 tremors
Species: Mus musculus
Database: Enrichr library MGI Mammalian Phenotype 2017
Set type: genes associated with a phenotype

Genes (232):
Pts, Cdh23, Neu1, Tpp1, Herc3, Kantr, Lpin2, Ank3, Opa1, C14ORF166, Adam23, Htt, Chrna7, Atp7a, Bmi1, Degs1, Zfyve26, Atp1b2, Glra1, Kcnab2, Chp1, Nrxn1, Egr3, Sgf29, Agtpbp1,
Twsg1, F2, Sumf1, Rel, Kcnn2, Ntf5, Clcn3, Trak1, Dbnl, Map1b, Cars2, Pou3f1, Psap, Scarb2, Aars1, Clk1, Mag, Pura, Ache, Pdgfra, Bmp7, Mbp, Agrn, Klhdc2, Cpe,
Lama4, Kcnj10, Mtmr2, Entpd1, Opa3, Nsd3, Zfp423, Nfia, Ndufs4, Cacna1a, Atp7b, Scn1a, Eef1a2, Mecp2, Gnao1, Atxn7, Primpol, Cys1, Herc2, Slc17a5, Scn1b, Tmem255b, Hcn2, Trim2, Lif,
Abcb1b, Hprt1, Ptpn9, Nptn, Setmar, Scn8a, Dab1, Wasf1, Glb1, Mier1, Ass1, Tenm4, Ctnnb1, Zmpste24, Sh3tc2, Slc6a1, Oca2, Slc25a12, Golga1, Kcnq1, Cacna2d2, Unc5c, Cyb561, Lyst, Tfap2b,
Zfp24, Lepr, Cntnap1, Decr1, Jam3, Gnas, Prnp, Selenop, Npc2, Plp1, Brd7, Pmp22, Rora, Abcd2, Kcnma1, Synj1, Qki, Gabrb3, Ndrg1, Mgat2, Usp18, Reln, Sod1, Atrn, Usp14,
Ugt8a, Zfp106, Hexb, Cisd2, Vac14, Syt2, Dmd, Btd, Ect2, Dnm1, Clcn7, Atp2b2, Aspa, Ank1, Otc, Grm1, Hip1, Grk5, Hsd17b4, Sox10, Ikbkg, Dnajc11, Galc, Sptbn2, Acp2,
Canx, Kcnj6, Prkab1, Slc6a5, Selp, Thrb, Tk2, Fig4, Tor1a, Araf, Bag3, Sod2, Vax2, Dst, Gal3st1, Ngfr, Snap25, Lpin1, Cacna1g, Mapt, Srrm4, Sgms1, Itga2, Nefl, Scyl1,
Egr2, Nova1, Atf2, Raf1, Aifm1, Itch, Clstn3, Fbxo41, Pi4k2a, Abca5, Sacs, Ctsf, Glrb, Pomk, Gabra1, Lipi, Maf, Cln3, Ctsa, Col13a1, Ttpa, Trpm7, Atp8a2, Abca2, Pla2g6,
Trib2, Vapb, Sptbn4, Afg3l2, Kcna2, Smpd1, Cldn11, Npc1, PCDHG, Ercc2, Kcna1, Camk4, Sele, Elmod1, Ireb2, Ca8, Kif14, Nphp3, Spr, Espn, Arsa, Cit, Slc7a10, Gabrg2, Slc7a7,
Mir34a, Uchl1, Grid2, Mysm1, Ddc, Ap3d1, Mpz
